# mechanosensitive potassium channel activity

Organism: Rattus norvegicus
Source: Gene Ontology annotations
Aspect: molecular function
Evidence codes: IDA direct assay; IEA electronic annotation; ISO sequence orthology; ISS sequence or structural similarity

Enables the transmembrane transfer of a potassium ion by a channel that opens in response to a mechanical stress.

Genes annotated directly (3):
- Kcnk10 (potassium two pore domain channel subfamily K member 10): enables, ISS; ISO
- Kcnk4 (potassium two pore domain channel subfamily K member 4): enables, IDA PMID:15677687; IEA; ISO
- Kcnk2 (potassium two pore domain channel subfamily K member 2): enables, ISS; IEA; ISO

Shown not to apply (1):
- Tmem87a (transmembrane protein 87A): enables, ISO

Identifier: GO:0098782
Synonyms: mechanically-gated potassium channel activity
Parent terms: is a potassium channel activity; is a mechanosensitive monoatomic cation channel activity
